glossopharyngeal nerve hypoplasia
Mus musculus, Mouse Genome Informatics, Mammalian Phenotype annotations of single-gene genotypes

decrease in the number of normal cells in normal arrangement in the glossopharyngeal nerve, typically resulting in decreased size

Identifier: MP:0004569
Synonyms: hypoplastic glossopharyngeal nerve
Parent terms: is a abnormal glossopharyngeal nerve morphology

Genes whose perturbation gives this phenotype (3):
- Tbx1 (T-box 1): Tbx1<tm1Bld>/Tbx1<tm1Bld> PMID:11971873
- Tasp1 (taspase, threonine aspartase 1): Tasp1<tm1.1Jjdh>/Tasp1<tm1.1Jjdh> PMID:23934123
- Kmt2a (lysine (K)-specific methyltransferase 2A): Kmt2a<tm1.1Jjdh>/Kmt2a<tm1.1Jjdh> PMID:23934123; Kmt2a<tm1Sjk>/Kmt2a<tm1Sjk> PMID:23934123
